microRNA set: GO0046928 regulation of neurotransmitter secretion
Species: Mus musculus
Database: miEAA, miRWalk GO mature

microRNAs (15):
- mmu-miR-136-5p
- mmu-miR-181a-5p
- mmu-miR-541-5p
- mmu-miR-758-3p
- mmu-miR-223-3p
- mmu-miR-24-3p
- mmu-miR-425-5p
- mmu-miR-152-3p
- mmu-miR-340-5p
- mmu-miR-148b-3p
- mmu-miR-149-5p
- mmu-miR-324-3p
- mmu-miR-15a-5p
- mmu-miR-7b-5p
- mmu-miR-148a-3p
